transcription export complex
Homo sapiens, Harmonizome dataset GO Cellular Component Annotations 2015

The transcription export (TREX) complex couples transcription elongation by RNA polymerase II to mRNA export. The complex associates with the polymerase and travels with it along the length of the transcribed gene. TREX is composed of the THO transcription elongation complex as well as other proteins that couple THO to mRNA export proteins. The TREX complex is known to be found in a wide range of eukaryotes, including S. cerevisiae and metazoans. (Gene Ontology, GO_0000346)

Link: http://amigo.geneontology.org/amigo/term/GO:0000346
Set type: cellular component

Genes (13):
- THOC2 (THO complex subunit 2)
- SARNP (SAP domain containing ribonucleoprotein)
- THOC1 (THO complex subunit 1)
- NXF1 (nuclear RNA export factor 1)
- POLDIP3 (DNA polymerase delta interacting protein 3)
- CHTOP (chromatin target of PRMT1)
- THOC7 (THO complex subunit 7)
- THOC6 (THO complex subunit 6)
- ALYREF (Aly/REF export factor)
- THOC5 (THO complex subunit 5)
- THOC3 (THO complex subunit 3)
- ZC3H11A (zinc finger CCCH-type containing 11A)
- DDX39B (DExD-box helicase 39B)
